# exocrine pancreas development

Organism: Homo sapiens
Source: Gene Ontology annotations
Aspect: biological process
Evidence codes: IEA electronic annotation; ISS sequence or structural similarity

The process whose specific outcome is the progression of the exocrine pancreas over time, from its formation to the mature structure. The exocrine pancreas produces and store zymogens of digestive enzymes, such as chymotrypsinogen and trypsinogen in the acinar cells.

Genes annotated directly (4):
- NR5A2 (nuclear receptor subfamily 5 group A member 2): involved in, ISS
- PTF1A (pancreas associated transcription factor 1a): involved in, ISS; IEA
- SRP54 (signal recognition particle 54): involved in, ISS
- WLS (Wnt ligand secretion mediator): involved in, IEA

Identifier: GO:0031017
Parent terms: is a gland development; part of pancreas development; part of exocrine system development; part of digestive system development
